Organism: Schizosaccharomyces pombe
Source: PomBase single-locus phenotype annotations

Genes whose perturbation gives this phenotype (6):
- atf1 (Atf-CREB family transcription factor Atf1): atf1-10D/E (amino_acid_mutation, Overexpression, transcript expression level) PMID:28652406; atf1+ (wild_type, Overexpression, transcript expression level) PMID:28652406; atf1-7D (amino_acid_mutation, Not assayed or wild type, transcript expression level) PMID:28652406
- prr1 (stress-responsive DNA-binding transcription factor Prr1): prr1delta (deletion, transcript expression level) PMID:20919928
- pyp1 (protein tyrosine phosphatase Pyp1): pyp1delta (deletion, transcript expression level) PMID:24696293
- sty1 (mitogen-activated protein kinase Sty1): sty1+ (wild_type, Overexpression, transcript expression level) PMID:24696293
- top1 (DNA topoisomerase I): top1delta (deletion, transcript expression level) PMID:37956308
- txl1 (thioredoxin-1-like protein Txl1): txl1delta (deletion, transcript expression level) PMID:24268782

Phenotype: increased RNA level during cellular response to hydrogen peroxide
A cell phenotype observed in the vegetative growth phase of the life cycle in which the amount of RNA measured in a cell during a cellular response to hydrogen peroxide is higher than normal. Total RNA or a specific RNA may be affected.
Identifier: FYPO:0004571
Synonyms: increased RNA level during cellular response to H2O2; increased RNA level during cellular response to hydrogen peroxide during vegetative growth; increased transcript level during cellular response to hydrogen peroxide
Parent terms: is a increased RNA level during vegetative growth
